microRNA set: GO0009898 internal side of plasma membrane
Species: Homo sapiens
Database: miEAA, miRWalk GO mature

microRNAs (78):
- hsa-let-7a-5p
- hsa-let-7b-5p
- hsa-miR-1-3p
- hsa-miR-100-5p
- hsa-miR-103a-3p
- hsa-mir-106a
- hsa-mir-106b
- hsa-miR-106b-3p
- hsa-miR-106b-5p
- hsa-miR-107
- hsa-miR-1226-3p
- hsa-miR-124-3p
- hsa-miR-126-3p
- hsa-miR-126-5p
- hsa-miR-130b-3p
- hsa-miR-133a-3p
- hsa-miR-138-5p
- hsa-miR-141-3p
- hsa-miR-144-3p
- hsa-miR-146a-5p
- hsa-miR-146b-5p
- hsa-miR-148a-3p
- hsa-miR-148b-3p
- hsa-miR-151a-3p
- hsa-miR-155-5p
- hsa-miR-15a-5p
- hsa-miR-16-5p
- hsa-miR-17-5p
- hsa-miR-181a-5p
- hsa-miR-181b-5p
- hsa-miR-186-5p
- hsa-miR-18a-5p
- hsa-miR-192-5p
- hsa-miR-193b-3p
- hsa-miR-195-5p
- hsa-miR-196a-5p
- hsa-miR-199a-5p
- hsa-miR-19a-3p
- hsa-miR-19b-3p
- hsa-miR-200a-3p
- hsa-miR-200c-3p
- hsa-miR-204-5p
- hsa-miR-20a-5p
- hsa-miR-21-5p
- hsa-miR-214-3p
- hsa-miR-215-5p
- hsa-miR-216a-5p
- hsa-miR-217-5p
- hsa-miR-218-5p
- hsa-miR-22-3p
- hsa-miR-221-3p
- hsa-miR-222-3p
- hsa-miR-223-3p
- hsa-miR-23a-3p
- hsa-miR-23b-3p
- hsa-miR-25-3p
- hsa-miR-26a-5p
- hsa-miR-26b-5p
- hsa-miR-29a-3p
- hsa-miR-29b-3p
- hsa-miR-30a-5p
- hsa-miR-30c-5p
- hsa-miR-324-3p
- hsa-miR-331-3p
- hsa-miR-335-5p
- hsa-miR-34a-5p
- hsa-miR-494-3p
- hsa-miR-519a-3p
- hsa-miR-519c-3p
- hsa-miR-519d-3p
- hsa-miR-532-3p
- hsa-miR-615-3p
- hsa-miR-7-5p
- hsa-miR-744-5p
- hsa-miR-9-5p
- hsa-miR-92a-3p
- hsa-miR-92b-3p
- hsa-miR-93-5p
